edema
Homo sapiens, Harmonizome dataset GWASdb SNP-Phenotype Associations

An abnormal accumulation of fluid beneath the skin, or in one or more cavities of the body. (Human Phenotype Ontology, HP_0000969)

Link: http://jjwanglab.org/gwasdb/gwasdb2/gwasdb2/go_trait/HP:0000969
Set type: phenotype
Association: gene-phenotype associations by manual GWAS curation
Measurement: genetic association by data aggregation from genome-wide association and other genetic association studies

Genes (29):
- NFATC2 (nuclear factor of activated T cells 2)
- CRACR2A (calcium release activated channel regulator 2A)
- NREP (neuronal regeneration related protein)
- ALDH1A1 (aldehyde dehydrogenase 1 family member A1)
- LMO1 (LIM domain only 1)
- HLA-DQB1 (major histocompatibility complex, class II, DQ beta 1)
- ITFG1 (integrin alpha FG-GAP repeat containing 1)
- DLG2 (discs large MAGUK scaffold protein 2)
- TMEM100 (transmembrane protein 100)
- CPNE4 (copine 4)
- HNF1B (HNF1 homeobox B)
- ETV6 (ETS variant transcription factor 6)
- PRKCQ (protein kinase C theta)
- ACCSL (1-aminocyclopropane-1-carboxylate synthase homolog (inactive) like)
- ORC5 (origin recognition complex subunit 5)
- IVD (isovaleryl-CoA dehydrogenase)
- SEMA5B (semaphorin 5B)
- DACH1 (dachshund family transcription factor 1)
- BEND6 (BEN domain containing 6)
- RELN (reelin)
- GALNT18 (polypeptide N-acetylgalactosaminyltransferase 18)
- OPCML (opioid binding protein/cell adhesion molecule like)
- PLXNC1 (plexin C1)
- FILIP1L (filamin A interacting protein 1 like)
- RAD52 (RAD52 DNA repair protein)
- GTF2A1 (general transcription factor IIA subunit 1)
- MPDZ (multiple PDZ domain crumbs cell polarity complex component)
- GRXCR1 (glutaredoxin and cysteine rich domain containing 1)
- MTHFD1L (methylenetetrahydrofolate dehydrogenase (NADP+ dependent) 1 like)
